Organism: Danio rerio
Source: Gene Ontology annotations
Aspect: biological process
Evidence codes: IMP mutant phenotype

Genes annotated directly (1):
- trim33 (tripartite motif containing 33): acts upstream of or within, IMP PMID:28724755

Further genes annotated to more specific terms (8):
- dock8 (dedicator of cytokinesis 8)
- duox (dual oxidase)
- csf1ra (colony stimulating factor 1 receptor, a)
- yrk (Yes-related kinase)
- il1b (interleukin 1, beta)
- mmp13a.2 (matrix metallopeptidase 13a, tandem duplicate 2)
- mmp13a.1 (matrix metallopeptidase 13a, tandem duplicate 1)
- cxcr3.2 (C-X-C motif chemokine receptor 3, tandem duplicate 2)

GO term: macrophage migration
The orderly movement of a macrophage from one site to another.
Identifier: GO:1905517
Parent terms: is a mononuclear cell migration; is a myeloid leukocyte migration
Child terms with annotated genes: macrophage chemotaxis (8); microglial cell migration (1)
